progressive myoclonus epilepsy 9
Homo sapiens, Alliance of Genome Resources disease annotations

A progressive myoclonus epilepsy characterized by childhood-onset severe myoclonic and tonic-clonic seizures and early-onset ataxia that has material basis in homozygous or compound heterozygous mutation in the LMNB2 gene on chromosome 19p13.3.

Identifier: DOID:0111450
Synonyms: EMP9; EPM9; PME type 9; progressive myoclonic epilepsy 9; progressive myoclonic epilepsy due to LMNB2 deficiency; progressive myoclonic epilepsy type 9
Parent terms: is a autosomal recessive disease; is a progressive myoclonus epilepsy
Evidence codes: IAGP association of genotype and phenotype

Associated genes (1):
- LMNB2 (lamin B2): implicated, IAGP
